Relations of Homo sapiens LCE3D in curated interaction databases, through Pathway Commons

LCE3D interacts with ADAMTSL4 (IntAct/BioGRID) [PMID 32296183]; ALPP (IntAct/BioGRID) [PMID 32296183]; CCN3 (IntAct/BioGRID) [PMID 32296183]; CEP78 (BioGRID) [PMID 24981860]; CHIC2 (IntAct/BioGRID) [PMID 32296183]; CYSRT1 (IntAct/BioGRID) [PMID 32296183]; EFEMP1 (IntAct/BioGRID) [PMID 32296183]; EFEMP2 (IntAct/BioGRID) [PMID 32296183]; FBLN2 (IntAct/BioGRID) [PMID 32296183]; KPRP (IntAct/BioGRID) [PMID 32296183]; KRT31 (IntAct/BioGRID) [PMID 32296183]; KRTAP1-1 (IntAct/BioGRID) [PMID 32296183]; KRTAP1-3 (IntAct/BioGRID) [PMID 32296183]; KRTAP1-5 (IntAct/BioGRID) [PMID 32296183]; KRTAP10-1 (BioGRID) [PMID 32296183]; KRTAP10-5 (IntAct/BioGRID) [PMID 32296183]; KRTAP10-7 (IntAct/BioGRID) [PMID 32296183]; KRTAP10-8 (IntAct/BioGRID) [PMID 32296183]; KRTAP10-9 (IntAct/BioGRID) [PMID 32296183]; KRTAP12-3 (IntAct/BioGRID) [PMID 32296183]; KRTAP17-1 (IntAct/BioGRID) [PMID 32296183]; KRTAP2-3 (BioGRID) [PMID 32296183]; KRTAP2-4 (IntAct/BioGRID) [PMID 32296183]; KRTAP3-1 (IntAct/BioGRID) [PMID 32296183]; KRTAP3-2 (IntAct/BioGRID) [PMID 32296183].
LCE3D interacts with KRTAP3-3 (IntAct/BioGRID) [PMID 32296183]; KRTAP4-1 (IntAct/BioGRID) [PMID 32296183]; KRTAP4-12 (IntAct/BioGRID) [PMID 32296183]; KRTAP4-2 (IntAct/BioGRID) [PMID 32296183]; KRTAP4-5 (IntAct/BioGRID) [PMID 32296183]; KRTAP5-3 (IntAct/BioGRID) [PMID 32296183]; KRTAP5-6 (IntAct/BioGRID) [PMID 32296183]; KRTAP5-7 (IntAct/BioGRID) [PMID 32296183]; KRTAP5-9 (IntAct/BioGRID) [PMID 32296183]; KRTAP6-3 (BioGRID) [PMID 32296183]; KRTAP9-2 (IntAct/BioGRID) [PMID 32296183]; KRTAP9-3 (IntAct/BioGRID) [PMID 32296183]; KRTAP9-8 (IntAct/BioGRID) [PMID 32296183]; LCE2B (IntAct/BioGRID) [PMID 32296183]; LCE2C (IntAct/BioGRID) [PMID 32296183]; MDFI (IntAct/BioGRID) [PMID 32296183]; NBPF19 (BioGRID) [PMID 32296183]; NOTCH2NLA (BioGRID) [PMID 32296183]; NOTCH2NLC (IntAct) [PMID 32296183]; PCSK5 (IntAct/BioGRID) [PMID 32296183]; RGS17 (IntAct/BioGRID) [PMID 32296183]; RGS20 (IntAct/BioGRID) [PMID 32296183]; SDC3 (BioGRID) [PMID 32296183]; SPRY1 (IntAct/BioGRID) [PMID 32296183]; SPRY3 (IntAct/BioGRID) [PMID 32296183].
LCE3D interacts with SRPK1 (IntAct/BioGRID) [PMID 23602568]; SRPK2 (IntAct/BioGRID) [PMID 23602568]; TENM4 (IntAct/BioGRID) [PMID 32296183]; TGFB1 (IntAct/BioGRID) [PMID 32296183]; TRIM24 (IntAct/BioGRID) [PMID 24981860]; TRIM33 (BioGRID) [PMID 24981860]; TRIM42 (IntAct/BioGRID) [PMID 32296183]; TSPAN4 (IntAct/BioGRID) [PMID 32296183]; VWC2 (IntAct/BioGRID) [PMID 32296183].